Organism: Mus musculus
Source: Gene Ontology annotations
Aspect: cellular component
Evidence codes: IDA direct assay; IEA electronic annotation; ISO sequence orthology

Genes annotated directly (3):
- Actr3 (ARP3 actin-related protein 3): located in, ISO; IEA
- Gm14569 (predicted gene 14569): colocalizes with, IDA PMID:28203736
- Gsn (gelsolin): located in, ISO

GO term: basal ectoplasmic specialization
Testis-specific junction between mature Sertoli cells involved in establishing the blood-testis barrier of the Sertoli cell.
Identifier: GO:0061832
Synonyms: basal ES
Parent terms: is a cell-cell junction
